tubulin N-terminal-methionine acetyltransferase activity
Dictyostelium discoideum, Gene Ontology annotations

Catalysis of the reaction: acetyl-CoA + N-terminal L-methionyl-[tubulin] = CoA + H+ + N-terminal N(alpha)-acetyl-L-methionyl-[tubulin]. The N-terminus of both alpha- and beta-tubulin are acetylated.

Identifier: GO:0120519
Synonyms: tubulin N-terminal N-acetyltransferase activity
Parent terms: is a protein-N-terminal amino-acid acetyltransferase activity
Aspect: molecular function
Evidence codes: IBA biological aspect of ancestor

Genes annotated directly (1):
- nat9 (N-acetyltransferase 9): enables, IBA
